Esthesioneuroblastoma
Homo sapiens, Enrichr library Rare Diseases AutoRIF Gene Lists

Set type: genes associated with a disease
Resource: https://amp.pharm.mssm.edu/geneshot/

Genes (106):
ACR, ACTA2, AGA, ANG, APC, ASCL1, BAD, BCR, CAD, CALB2, CCND1, CD24, CD34, CD4, CD99, CDH1, CDKN1A, CDKN2A, CDKN2C, CDX2, CEACAM5, CGA, CKAP4, COPA, CRH,
CSK, CTNNB1, CXCL12, CXCR4, DNMT3A, ECD, EFS, EGFR, EPO, EPOR, ERAS, ERCC1, ERG, FEV, FGFR1, FGFR2, FGFR3, FH, FLI1, GFAP, GLI1, GLI2, HGF, HIF1A, HP,
IDH2, KDR, KIT, KRT5, MALL, MARCO, MCC, MIP, MKI67, MOS, MTOR, MVD, MYC, MYCN, MYOD1, NCAM1, NF1, NISCH, NLRC4, NODAL, NSF, OAT, OMP, OSCAR, OTX1,
OTX2, PAX5, PCNA, PDGFRA, PIK3CA, POMC, POR, PRL, PTER, REN, RET, SCG2, SDHB, SHH, SIN3B, SKI, SMAD4, SMARCB1, SPA17, SRI, SSTR2, STAT3, STS, TNF, TOP2A,
TP53, TTF1, TUBB3, VIM, VIP, XG
